SPDEF (SAM pointed domain containing ETS transcription factor)
Homo sapiens, ChEA3 tissue library, pancreas

Content: genes co-expressed with the factor in samples of this tissue

Co-expressed genes (300):
MMEL1, ADAM8, CLIC3, GALNT6, ADAP1, ADAM15, C6orf132, PTK6, GALE, ENTPD2, LAD1, NAPRT, EPN3, FOXQ1, PCYT2, CBLC, B3GNT3, ALDH3B1, ST6GALNAC1, ABHD17C, CAPN9, LRRC45, LPCAT4, MROH6, S100P,
ARHGEF16, DTX2, CHTF18, ARHGAP40, RBBP8NL, INF2, SLC45A3, MDFI, MLPH, TMPRSS4, C9orf152, FOXC1, S100A16, MUC1, RNASET2, IRF7, ARHGAP27, ZFPM1, SDR16C5, RNPEPL1, GRB7, GRK2, PKP3, JUP, LGALS9,
RAD17P1, SRPK3, PML, RAB25, HSH2D, BIK, TJP3, SACK1E, RP11-356M20.1, TMPRSS3, RARA, LY6E, LINC03040, POLM, CORO2A, TTC7A, MELTF, PLEK2, MGLL, GIPC1, SEMA4A, CCHCR1, BCAS1, TRIP10, MYRF,
STYK1, ERBB2, MUC5AC, PFKL, KRT19, KCNN4, RARG, TRPM4, SLC2A4RG, DOK7, PRSS51, ARHGAP8, GFUS, FAM111A, PCGF2, TMC5, SYMPK, AQP5, RASSF7, SAMD10, HLA-K, RBMS1P1, EHMT2, ZBTB7A, FUT6,
PLEKHN1, ARHGEF2, ARFRP1, ATF6B, SLC17A9, SRC, TMEM92, CAPG, VSIG2, ENTPD8, PNKD, SFTA2, ELMO3, RP11-544M22.3, UNC13D, SIGIRR, SH2D4A, HCG4B, SERINC2, ARL14, TEDC1, LGALS3BP, CNKSR1, DHX58, STXBP2,
CTDSP1, APOL1, KLK4, LRRC8A, DCST2, ABO, LRCH4, GSDMB, CCDC88C, KLC4, TSPO, INAVA, NOXO1, TRIM47, CEP131, INO80B, TRIOBP, ZGPAT, LASP1, TNS4, TEAD3, RNF31, IRF9, CARD11, PRSS22,
RING1, SH2D3A, BAIAP2L2, KCNK6, TMC4, DNM2, CACNB3, ASL, LZTS2, CREB3L4, VILL, SIRT7, CABP4, FUT3, SOX13, MARK2, MNMIP1, ITGB2, HLA-F, LFNG, SH3RF2, TMC6, SFXN3, TTLL12, CREB3L1,
ANXA10, MUC5B, CAPN1, WDR90, RAPGEFL1, LIME1, SSH3, SPATA20, CAPN5, EFHD2, HDAC7, RIPK3, UNC93B1, GRTP1, WIPF2, RHBDF2, GAK, MST1R, CRACR2B, FBXO46, SHARPIN, ERN2, KLK11, PPP1R37, PLPP2,
TBX6, RASAL1, CTSE, ESRP2, MT-CO1, PLEKHA7, PSORS1C1, MAMDC4, LIMK1, RNF39, EZR, RRAS, PSD4, GALNT5, OGFR, ANKMY1, IQANK1, MVP, TRAF4, OSBPL3, EHBP1L1, D2HGDH, PRKD2, CCDC78, PGAP3,
CARD10, SHROOM1, PRSS8, CRIP1, PROSER3, CCDC24, ALDH16A1, ANKRD22, RPL7P14, TRPV4, SNRPCP19, MUC6, SLC29A2, DMWD, EPS8L2, ACSF2, TRAF5, RPS6KA4, DGKQ, HCG9P5, ABCA7, MT-ND4, MICALL2, PNPLA2, ARHGEF1,
RAB43, PERM1, NPIPB11, GALNT12, SCRIB, ZG16B, TRABD, CDK11B, SYTL1, TMCO4, AKR7L, EPHA1, MED25, FZR1, FA2H, RP4-583P15.14, ABHD11, PROM2, MUC3A, CACNB1, VASP, MYO18A, IVD, PHLDA3, CLTB,
CAPN10, NUP62, GAS2L1, RUSC1, SGSM3, NOXA1, TMC7, OSBPL7, C15orf62, RP11-140K17.2, RABEP2, ARAP3, PROB1, PPP1R13L, DENND6B, PRR12, BAIAP2, RAB40C, SLC26A1, ZNF205, CAPN15, POLD4, TRADD, TSPAN15, CCDC9B
